# AP2M1

Organism: Homo sapiens
Source: Enrichr library BioPlex 2017
Set type: proteins that physically interact with the named protein or belong to its complex
Resource: http://bioplex.hms.harvard.edu/

Genes (70):
- CALCOCO1 (calcium binding and coiled-coil domain 1)
- ITSN1 (intersectin 1)
- CHD8 (chromodomain helicase DNA binding protein 8)
- ANKRD28 (ankyrin repeat domain 28)
- BMP2K (BMP2 inducible kinase)
- NAGPA (N-acetylglucosamine-1-phosphodiester alpha-N-acetylglucosaminidase)
- NUMB (NUMB endocytic adaptor protein)
- AP2B1 (adaptor related protein complex 2 subunit beta 1)
- PEX14 (peroxisomal biogenesis factor 14)
- PJA1 (praja ring finger ubiquitin ligase 1)
- AP1S2 (adaptor related protein complex 1 subunit sigma 2)
- APC (APC regulator of Wnt signaling pathway)
- AMPH (amphiphysin)
- ITSN2 (intersectin 2)
- TNKS (tankyrase)
- SNX29 (sorting nexin 29)
- SYNJ1 (synaptojanin 1)
- AP2S1 (adaptor related protein complex 2 subunit sigma 1)
- AP1S3 (adaptor related protein complex 1 subunit sigma 3)
- SNX9 (sorting nexin 9)
- COLEC12 (collectin subfamily member 12)
- EPN1 (epsin 1)
- NECAP1 (NECAP endocytosis associated 1)
- RALGAPA1 (Ral GTPase activating protein catalytic subunit alpha 1)
- RUNDC3A (RUN domain containing 3A)
- PER1 (period circadian regulator 1)
- STON2 (stonin 2)
- NECAP2 (NECAP endocytosis associated 2)
- TSSC4 (tumor suppressing subtransferable candidate 4)
- SPECC1L (sperm antigen with calponin homology and coiled-coil domains 1 like)
- AP2A2 (adaptor related protein complex 2 subunit alpha 2)
- GULP1 (GULP PTB domain containing engulfment adaptor 1)
- EPS15 (epidermal growth factor receptor pathway substrate 15)
- AP1B1 (adaptor related protein complex 1 subunit beta 1)
- ARFGAP1 (ARF GTPase activating protein 1)
- FCHO2 (FCH and mu domain containing endocytic adaptor 2)
- CRY2 (cryptochrome circadian regulator 2)
- PEX5 (peroxisomal biogenesis factor 5)
- RALBP1 (ralA binding protein 1)
- INTU (inturned planar cell polarity protein)
- AAK1 (AP2 associated kinase 1)
- CRY1 (cryptochrome circadian regulator 1)
- PRKACB (protein kinase cAMP-activated catalytic subunit beta)
- REPS2 (RALBP1 associated Eps domain containing 2)
- C1orf226 (chromosome 1 open reading frame 226)
- EPS15L1 (epidermal growth factor receptor pathway substrate 15 like 1)
- BCR (BCR activator of RhoGEF and GTPase)
- AP1G1 (adaptor related protein complex 1 subunit gamma 1)
- KBTBD7 (kelch repeat and BTB domain containing 7)
- MEA1 (male-enhanced antigen 1)
- REPS1 (RALBP1 associated Eps domain containing 1)
- AP1S1 (adaptor related protein complex 1 subunit sigma 1)
- NOS1AP (nitric oxide synthase 1 adaptor protein)
- AP2A1 (adaptor related protein complex 2 subunit alpha 1)
- PJA2 (praja ring finger ubiquitin ligase 2)
- AMER1 (APC membrane recruitment protein 1)
- UTP25 (UTP25 small subunit processome component)
- GPBP1L1 (GC-rich promoter binding protein 1 like 1)
- TNKS2 (tankyrase 2)
- PPHLN1 (periphilin 1)
- KIF13A (kinesin family member 13A)
- AKAP11 (A-kinase anchoring protein 11)
- MAGED4B (MAGE family member D4B)
- CLINT1 (clathrin interactor 1)
- AP1G2 (adaptor related protein complex 1 subunit gamma 2)
- PPP6R2 (protein phosphatase 6 regulatory subunit 2)
- SV2A (synaptic vesicle glycoprotein 2A)
- STX8 (syntaxin 8)
- GPR156 (G protein-coupled receptor 156)
- REXO1 (RNA exonuclease 1 homolog)
